Gene set: TG(18:1(11Z)/22:2(13Z,16Z)/20:4(5Z,8Z,11Z,14Z))
Species: Homo sapiens
Database: Harmonizome dataset HMDB Metabolites of Enzymes
Link: http://www.hmdb.ca/metabolites/HMDB49502
Set type: metabolite
Association: protein-metabolite associations by manual literature curation
Measurement: association by literature curation

Genes (34):
- LIPE (lipase E, hormone sensitive type)
- CD36 (CD36 molecule (CD36 blood group))
- PNLIP (pancreatic lipase)
- PNPLA4 (patatin like domain 4, phospholipase and triacylglycerol lipase)
- SLC27A1 (solute carrier family 27 member 1)
- PNPLA3 (patatin like domain 3, 1-acylglycerol-3-phosphate O-acyltransferase)
- PLB1 (phospholipase B1)
- DGAT1 (diacylglycerol O-acyltransferase 1)
- MGLL (monoglyceride lipase)
- APOB (apolipoprotein B)
- APOA4 (apolipoprotein A4)
- LIPA (lipase A, lysosomal acid type)
- PNLIPRP1 (pancreatic lipase related protein 1)
- CPT1B (carnitine palmitoyltransferase 1B)
- APOE (apolipoprotein E)
- CES1 (carboxylesterase 1)
- CEL (carboxyl ester lipase)
- LIPC (lipase C, hepatic type)
- CPT2 (carnitine palmitoyltransferase 2)
- LIPF (lipase F, gastric type)
- APOC3 (apolipoprotein C3)
- DGAT2 (diacylglycerol O-acyltransferase 2)
- CPT1A (carnitine palmitoyltransferase 1A)
- MOGAT2 (monoacylglycerol O-acyltransferase 2)
- PNLIPRP2 (pancreatic lipase related protein 2 (gene/pseudogene))
- LPL (lipoprotein lipase)
- MTTP (microsomal triglyceride transfer protein)
- APOA1 (apolipoprotein A1)
- P4HB (prolyl 4-hydroxylase subunit beta)
- LIPG (lipase G, endothelial type)
- MOGAT3 (monoacylglycerol O-acyltransferase 3)
- APOA5 (apolipoprotein A5)
- MOGAT1 (monoacylglycerol O-acyltransferase 1)
- CETP (cholesteryl ester transfer protein)
